Organism: Homo sapiens
Source: miEAA, NPInter precursor

microRNAs (1):
- hsa-mir-150

microRNA set: NONHSAG039878
